Set: CLN6 disease ORPHA:228363
Species: Homo sapiens
Database: Enrichr library Orphanet Augmented 2021
Set type: genes associated with a disease
Resource: http://www.orphadata.org/

Genes (101):
- ALDH16A1 (aldehyde dehydrogenase 16 family member A1)
- ALYREF (Aly/REF export factor)
- ARMC6 (armadillo repeat containing 6)
- ASF1B (anti-silencing function 1B histone chaperone)
- AURKB (aurora kinase B)
- BCL2L12 (BCL2 like 12)
- BOP1 (BOP1 ribosomal biogenesis factor)
- C19orf48P (chromosome 19 open reading frame 48, pseudogene)
- CAD (carbamoyl-phosphate synthetase 2, aspartate transcarbamylase, and dihydroorotase)
- CAPN15 (calpain 15)
- CDC45 (cell division cycle 45)
- CDCA5 (cell division cycle associated 5)
- CDT1 (chromatin licensing and DNA replication factor 1)
- CENPM (centromere protein M)
- CHAF1A (chromatin assembly factor 1 subunit A)
- CHTF18 (chromosome transmission fidelity factor 18)
- CLN6 (CLN6 transmembrane ER protein)
- COMMD4 (COMM domain containing 4)
- DAZAP1 (DAZ associated protein 1)
- DBF4B (DBF4B-CDC7 kinase regulatory subunit)
- DDX11 (DEAD/H-box helicase 11)
- DDX12P (DEAD/H-box helicase 12, pseudogene)
- DDX54 (DEAD-box helicase 54)
- DHX37 (DEAH-box helicase 37)
- DTYMK (deoxythymidylate kinase)
- EFTUD2 (elongation factor Tu GTP binding domain containing 2)
- EIF3B (eukaryotic translation initiation factor 3 subunit B)
- EIF5A (eukaryotic translation initiation factor 5A)
- ESPL1 (extra spindle pole bodies like 1, separase)
- FANCA (FA complementation group A)
- FASTKD4 (FASTK mitochondrial RNA regulator 4)
- FBL (fibrillarin rRNA 2'-O-methyltransferase)
- FOXM1 (forkhead box M1)
- GINS4 (GINS complex subunit 4)
- GRWD1 (glutamate rich WD repeat containing 1)
- GTF3C2 (general transcription factor IIIC subunit 2)
- GTPBP3 (GTP binding protein 3, mitochondrial)
- HASPIN (histone H3 associated protein kinase)
- HNRNPAB (heterogeneous nuclear ribonucleoprotein A/B)
- HNRNPL (heterogeneous nuclear ribonucleoprotein L)
- IPO4 (importin 4)
- KIF18B (kinesin family member 18B)
- MCM2 (minichromosome maintenance complex component 2)
- MCM5 (minichromosome maintenance complex component 5)
- MCM7 (minichromosome maintenance complex component 7)
- MED22 (mediator complex subunit 22)
- MRPL4 (mitochondrial ribosomal protein L4)
- MYBL2 (MYB proto-oncogene like 2)
- MYO19 (myosin XIX)
- NCAPD2 (non-SMC condensin I complex subunit D2)
- NCLN (nicalin)
- NOC2L (NOC2 like nucleolar associated transcriptional repressor)
- NOP2 (NOP2 nucleolar protein)
- NUP188 (nucleoporin 188)
- NUP62 (nucleoporin 62)
- NUP85 (nucleoporin 85)
- ORC1 (origin recognition complex subunit 1)
- PFAS (phosphoribosylformylglycinamidine synthase)
- PGAM5 (PGAM family member 5, mitochondrial serine/threonine protein phosphatase)
- PKMYT1 (protein kinase, membrane associated tyrosine/threonine 1)
- PLK1 (polo like kinase 1)
- POLA2 (DNA polymerase alpha 2, accessory subunit)
- POLD1 (DNA polymerase delta 1, catalytic subunit)
- POLE (DNA polymerase epsilon, catalytic subunit)
- PPAN (peter pan homolog)
- PRPF19 (pre-mRNA processing factor 19)
- PRR22 (proline rich 22)
- PTBP1 (polypyrimidine tract binding protein 1)
- PUS1 (pseudouridine synthase 1)
- QPCTL (glutaminyl-peptide cyclotransferase like)
- RBM14 (RNA binding motif protein 14)
- RCC1 (regulator of chromosome condensation 1)
- RCC2 (regulator of chromosome condensation 2)
- RECQL4 (RecQ like helicase 4)
- REEP4 (receptor accessory protein 4)
- RFC2 (replication factor C subunit 2)
- RFWD3 (ring finger and WD repeat domain 3)
- RNASEH2A (ribonuclease H2 subunit A)
- RRP1 (ribosomal RNA processing 1)
- SAPCD2 (suppressor APC domain containing 2)
- SLC25A19 (solute carrier family 25 member 19)
- SMPD4 (sphingomyelin phosphodiesterase 4)
- SNRPA (small nuclear ribonucleoprotein polypeptide A)
- SRRT (serrate, RNA effector molecule)
- SUV39H1 (SUV39H1 histone lysine methyltransferase)
- TACC3 (transforming acidic coiled-coil containing protein 3)
- TCOF1 (treacle ribosome biogenesis factor 1)
- TEDC1 (tubulin epsilon and delta complex 1)
- THOP1 (thimet oligopeptidase 1)
- TIMELESS (timeless circadian regulator)
- TK1 (thymidine kinase 1)
- TOMM40 (translocase of outer mitochondrial membrane 40)
- TONSL (tonsoku like, DNA repair protein)
- TRAIP (TRAF interacting protein)
- TRIM65 (tripartite motif containing 65)
- TROAP (trophinin associated protein)
- TTLL12 (tubulin tyrosine ligase like 12)
- U2AF2 (U2 small nuclear RNA auxiliary factor 2)
- WDR4 (WDR4 tRNA N7-guanosine methyltransferase non-catalytic subunit)
- WDR62 (WD repeat domain 62)
- XRCC3 (X-ray repair cross complementing 3)
